Organism: Xenopus laevis
Source: Xenbase phenotype annotations

Genes whose perturbation gives this phenotype (3):
- exosc9.L (exosome component 9 L homeolog): morpholino injection PMID:26546114
- ptbp1.L (polypyrimidine tract binding protein 1 L homeolog): morpholino injection PMID:26546114
- ptbp1.S (polypyrimidine tract binding protein 1 S homeolog): morpholino injection PMID:26546114

Phenotype: obsolete abnormally edematous dorsal fin
Identifier: XPO:0115658
